# periventricular grey zone

Organism: Danio rerio
Source: Alliance of Genome Resources curated wild-type expression
Aspect: zebrafish anatomy

Tissue located on the ventral side of the optic tectum,  that  contains the cell bodies of most tectal neurons. It is adjacent to the tectal ventricle and opposite the eminentia granularis of the cerebellum.  It also contains a neurogenic niche and has hypothalamic inputs.  The dendrites of neurons from the periventricular grey zones  project their apical dendrites to the stratum opticum and stratum fibrosum et griseum superficale and synapse with retinal axons that project to these layers.

Genes expressed here (163):
- ucp3: (Adult, RNA in situ) PMID:21464954
- fbrsl1 (fibrosin like 1): (Juvenile:Days 30-44, RNA in situ) PMID:28626003
- cadm1a: (Adult, RNA in situ) PMID:18095341
- pikfyve: (Adult, RNA in situ) PMID:18558518
- lrp8: (Larval:Protruding-mouth, RNA in situ) PMID:29429939
- stau1: (Adult, RNA in situ) PMID:15567725
- mtnr1ba: (Adult, RNA in situ) PMID:19966231
- msi1b: (Adult, RNA in situ) PMID:23723983
- pcdh17: (Adult, RNA in situ) PMID:25612302
- id4: (Adult, RNA in situ) PMID:26107416
- crabp1a (cellular retinoic acid binding protein 1a): (Adult, RNA in situ) PMID:16008556
- prr7: (Adult, RNA in situ) PMID:29038508
- cadm1b: (Adult, RNA in situ) PMID:18095341
- id1: (Adult, RNA in situ) PMID:26107416
- pmch: (Adult, immunohistochemistry) PMID:19827161
- adra2a: (Adult, immunohistochemistry) PMID:18300261
- rad21a: (Juvenile:Days 45-89, RNA in situ) PMID:19723591
- cxcl12a: (Adult, RNA in situ) PMID:21031556
- wnt3 (wingless-type MMTV integration site family, member 3): (Adult, RNA in situ) PMID:28589698
- grm8b (glutamate metabotropic receptor 8b): (Adult, RNA in situ) PMID:35769333
- htr1aa (5-hydroxytryptamine receptor 1A a): (Adult, RNA in situ) PMID:18839395
- htr1d: (Adult, RNA in situ) PMID:18839395
- anos1a: (Adult, RNA in situ) PMID:22472058
- pcdh19: (Adult, RNA in situ) PMID:25612302
- dbh: (Adult, RNA in situ) PMID:18300261
- dab1a: (Larval:Protruding-mouth, RNA in situ) PMID:29429939
- mt2: (Adult, RNA in situ) PMID:26571427
- slc1a2b: (Adult, RNA in situ) PMID:34716961
- hes1: (Adult, RNA in situ) PMID:21452233
- lgi1a: (Adult, RNA in situ) PMID:16014869
- ucp2: (Adult, RNA in situ) PMID:21464954
- grm5a: (Adult, RNA in situ) PMID:23047810
- prom1a: (Adult, RNA in situ) PMID:23723983
- st8sia2: (Adult, RNA in situ) PMID:18095350
- slc25a14: (Adult, RNA in situ) PMID:21464954
- mir219.1: (Adult, RNA in situ) PMID:17711588
- prl2 (prolactin 2): (Adult, immunohistochemistry) PMID:19584915; (Adult, RNA in situ) PMID:19584915
- bnc2: (Larval:Days 21-29, RNA in situ) PMID:19956727
- lgi1b: (Adult, RNA in situ) PMID:16014869
- fbrs (fibrosin): (Juvenile:Days 30-44, RNA in situ) PMID:28626003
- cdh6: (Adult, RNA in situ) PMID:25612302
- pou3f3b: (Adult, RNA in situ) PMID:1417821
- otx2b: (Adult, RNA in situ) PMID:28713249
- lrrtm4l1: (Adult, RNA in situ) PMID:40183503
- slc25a27: (Adult, RNA in situ) PMID:21464954
- fzd6 (frizzled class receptor 6): (Adult, RNA in situ) PMID:28589698
- septin5b (septin 5b): (Adult, RNA in situ) PMID:28261064
- septin5a: (Adult, RNA in situ) PMID:28261064
- dre-mir-153a: (Larval:Day 5, RNA in situ) PMID:17711588; (Adult, RNA in situ) PMID:17711588
- septin8a: (Adult, RNA in situ) PMID:28414113
- grm8a: (Adult, RNA in situ) PMID:35769333
- pink1: (Adult, immunohistochemistry) PMID:20600915
- cyp11a1.2: (Adult, RNA in situ) PMID:29486070
- mdka: (Adult, RNA in situ) PMID:35204047
- mir34a: (Adult, RNA in situ) PMID:17711588
- chata: (Adult, RNA in situ) PMID:17941721; (Adult, RNA in situ) PMID:25043553
- prr12b: (Adult, RNA in situ) PMID:38674426
- fdx1 (ferredoxin 1): (Adult, RNA in situ) PMID:29486070
- comtb: (Adult, RNA in situ) PMID:28844929
- nr2f1a: (Hatching:Long-pec, RNA in situ) PMID:22836912
- adipor2: (Adult, RNA in situ) PMID:30843204
- nr1h3: (Adult, RNA in situ)
- fzd7b: (Adult, RNA in situ) PMID:28589698
- opn6b: (Adult, RNA in situ) PMID:26450929
- cyp11a1.1: (Adult, RNA in situ) PMID:29486070
- opn6a: (Adult, RNA in situ) PMID:26450929
- pin1: (Adult, immunohistochemistry) PMID:28426725
- prr12a (proline rich 12a): (Adult, RNA in situ) PMID:38674426
- npy: (Larval:Day 5, RNA in situ) PMID:31178320; (Adult, RNA in situ) PMID:10936170
- adipor1a: (Adult, RNA in situ) PMID:30843204
- vldlr: (Larval:Protruding-mouth, RNA in situ) PMID:29429939
- opn8c: (Adult, RNA in situ) PMID:26450929
- casq1a: (Adult, RNA in situ) PMID:32372920
- cyp19a1b: (Adult, RNA in situ) PMID:15474538
- grm5b: (Adult, RNA in situ) PMID:23047810
- auts2a: (Juvenile:Days 30-44, RNA in situ) PMID:28626003
- prom1b: (Adult, RNA in situ) PMID:23723983
- rpe65b: (Adult, immunohistochemistry) PMID:21235714
- comta: (Adult, RNA in situ) PMID:28844929
- hsd3b2: (Adult, RNA in situ) PMID:29486070
- rbfox1: (Adult, RNA in situ) PMID:38374212
- septin8b: (Adult, RNA in situ) PMID:28414113
- hsd3b1: (Adult, RNA in situ) PMID:29486070
- mtnr1bb: (Adult, RNA in situ) PMID:19966231
- armc9: (Adult, RNA in situ) PMID:28625504
- opn8b: (Adult, RNA in situ) PMID:26450929
- tuba8l3: (Larval:Days 21-29, RNA in situ) PMID:20692250
- slco1c1: (Adult, RNA in situ) PMID:31797746
- ptch1: (Adult, RNA in situ) PMID:28589698
- crhbp: (Adult, RNA in situ) PMID:17436299
- pgr: (Adult, immunohistochemistry) PMID:22140581
- adgrl3.1: (Adult, RNA in situ) PMID:22508465
- cyp17a2: (Adult, RNA in situ) PMID:29486070
- gad1b: (Adult, RNA in situ) PMID:25466900; (Adult, RNA in situ) PMID:17941721
- ghsra: (Adult, RNA in situ) PMID:20138234
- septin3 (septin 3): (Adult, RNA in situ) PMID:28261064
- cadm2a: (Adult, RNA in situ) PMID:18095341
- cyp11c1: (Adult, RNA in situ) PMID:29486070
- gper1: (Adult, RNA in situ) PMID:19228597
- dab1b: (Larval:Protruding-mouth, RNA in situ) PMID:29429939
- notch1b: (Adult, RNA in situ) PMID:25091230
- cyp21a2: (Adult, RNA in situ) PMID:29486070
- id2a: (Adult, RNA in situ) PMID:26107416
- ucp1: (Adult, RNA in situ) PMID:21464954
- adipor1b: (Adult, RNA in situ) PMID:30843204
- opn7a: (Adult, RNA in situ) PMID:26450929
- creb1a: (Adult, immunohistochemistry) PMID:17531969
- hsd11b2: (Adult, RNA in situ) PMID:23042946
- grid2: (Adult, RNA in situ) PMID:17685489
- pou3f3a: (Adult, RNA in situ) PMID:9507055
- dla: (Adult, RNA in situ) PMID:25091230
- znf536 (zinc finger protein 536): (Adult, RNA in situ) PMID:38331943
- gpm6bb: (Larval:Days 21-29, RNA in situ) PMID:16289898
- fabp7a: (Adult, RNA in situ) PMID:11004493; (Adult, RNA in situ) PMID:16008556
- ghsrb: (Adult, RNA in situ) PMID:20138234
- dre-mir-221: (Adult, RNA in situ) PMID:17711588
- slc2a3b: (Adult, RNA in situ) PMID:31507372
- her8a: (Adult, RNA in situ) PMID:21452233
- crhb: (Adult, RNA in situ) PMID:17436299
- alpl: (Adult, RNA in situ) PMID:32770041
- hcrt: (Adult, RNA in situ) PMID:19966231
- opn8a: (Adult, RNA in situ) PMID:26450929
- opn7c: (Adult, RNA in situ) PMID:26450929
- smo: (Adult, RNA in situ) PMID:28589698
- her15.2: (Adult, RNA in situ) PMID:21452233
- gpm6aa: (Larval:Days 21-29, RNA in situ) PMID:16289898
- ar: (Adult, RNA in situ) PMID:18816841
- wdr81 (WD repeat domain 81): (Adult, RNA in situ) PMID:27390838
- gfod1: (Adult, RNA in situ) PMID:32197942
- ednraa: (Adult, RNA in situ) PMID:30816294
- kiss1ra: (Adult, immunohistochemistry) PMID:31471710
- mchr1a: (Adult, RNA in situ) PMID:19827161
- ptch2: (Adult, RNA in situ) PMID:28589698
- gpm6ab: (Larval:Days 21-29, RNA in situ) PMID:16289898
- prok2 (prokineticin 2): (Adult, RNA in situ) PMID:20102264
- fdx1b: (Adult, RNA in situ) PMID:29486070
- gfod2: (Adult, RNA in situ) PMID:32197942
- cadm3: (Adult, RNA in situ) PMID:18095341
- roraa: (Adult, RNA in situ) PMID:17685489
- anos1b: (Adult, RNA in situ) PMID:22472058
- hemgn: (Adult, RNA in situ) PMID:30097520
- foxp2: (Adult, RNA in situ) PMID:16525940
- slc2a3a: (Adult, RNA in situ) PMID:31507372
- ppp1r1b (protein phosphatase 1, regulatory (inhibitor) subunit 1B): (Adult, immunohistochemistry) PMID:27540357
- cadm4: (Adult, RNA in situ) PMID:18095341
- hes4: (Adult, RNA in situ) PMID:21452233
- hcrtr2: (Adult, RNA in situ) PMID:17941721
- casq2: (Adult, RNA in situ) PMID:32372920
- slc17a6a (solute carrier family 17 member 6a): (Adult, RNA in situ) PMID:25466900
- ucn1: (Adult, RNA in situ) PMID:17436299
- opn9: (Adult, RNA in situ) PMID:26450929
- cxcr4a: (Adult, RNA in situ) PMID:21031556
- st8sia4: (Adult, RNA in situ) PMID:18095350
- id3: (Adult, RNA in situ) PMID:26107416
- notch3 (notch receptor 3): (Adult, RNA in situ) PMID:25091230
- spred2b: (Adult, RNA in situ) PMID:27427471
- mdkb: (Adult, RNA in situ) PMID:35204047
- her4.1: (Adult, RNA in situ) PMID:21452233; (Adult, RNA in situ) PMID:25091230
- gpm6ba: (Larval:Days 21-29, RNA in situ) PMID:16289898
- cyp17a1: (Adult, RNA in situ) PMID:29486070
- opn7b: (Adult, RNA in situ) PMID:26450929
- nptx2a (neuronal pentraxin 2a): (Adult, RNA in situ) PMID:25466900
- opn7d: (Adult, RNA in situ) PMID:26450929

Identifier: ZFA:0000516
Synonyms: periventricular gray zone; periventricular grey zones; periventricular layer; PGZ; strata periventriculare; stratum griseum periventricular
Parent terms: is a anatomical entity; is a portion of tissue; is a multi-tissue structure; part of optic tectum
